Organism: Mus musculus
Source: Gene Ontology annotations
Aspect: molecular function
Evidence codes: IBA biological aspect of ancestor; ISO sequence orthology

Genes annotated directly (2):
- Gcg: enables, IBA; ISO
- Gip (gastric inhibitory polypeptide): enables, IBA

GO term: glucagon receptor binding
Binding to a glucagon receptor.
Identifier: GO:0031769
Parent terms: is a G protein-coupled receptor binding
